# FOXD4L4 (forkhead box D4 like 4)

Organism: Homo sapiens
Source: ChEA3 tissue library, muscle
Content: genes co-expressed with the factor in samples of this tissue

Co-expressed genes (300):
ABC13-47488600E17.1, AADAC, ADAT3, GPR75-ASB3, CDAN1, BMS1P13, CTSB, FBXL9P, AC011530.4, VCP, ZC3H4, FOLR3, RNF103-CHMP3, MAP3K11, PFN1P9, RP11-566K11.2, UCN2, SERTAD1, TGIF2P1, SNAI1, LMF2, HTR1A, ACTL7A, ADPGK, TERT,
TSPAN4, ULBP3, ARHGEF1, PCNX3, RP6-99M1.1, PRELID3BP5, H2AX, GPAT4, STX1A, KDM5C, ISLR, PHRF1, COLGALT1, HPCAL1, PKM, SNAPC4, DLX2, RIN1, ZKSCAN7P1, ATP13A1, GNG13, SPRN, OR1J2, FREY1, RP11-11A5.1,
NMD3P2, BICD1P1, SULT1C3, OR7E156P, ZNF804A, ADM5, FAM90A9, YAP1P1, GPR25, TUBBP2, RP11-56P9.4, RP11-386B13.1, ARPC3P2, NFKBIB, POM121L6P, AKR1C7P, RP11-56P9.8, PPAN-P2RY11, RP11-1315F8.2, RP1-232L22__B.1, GMPPB, ITPR3, IL11, WIZP1, SUPT6H,
PIGG, DHX38, TECPR1, F8A2, SKIC2, PIEZO1, TMEFF2, FAM90A17, FOSL1, MARCO, CTD-2319I12.10, RP11-872D17.8, ARHGEF18, ZAR1, SLC22A13, RP11-18M17.1, TPRX2, CYP2T3P, RACK1, RARRES2P11, ADAM15, SRRT, TAOK2, GPBAR1, CFAP126,
NAT2, GAK, PLCB3, DDX54, RP11-474G23.1, TGFB1, HNRNPUL2-BSCL2, DTYMK, STARD3, UNC45A, TYK2, MON1B, FZR1, CTU1, GPAA1, ATP1B3P1, CALR, PROZ, SLC38A5, GLB1L, FCRLB, TATDN2, POM121L14P, RP11-350J20.9, TSSK5P,
EFCAB14P1, TMEM184B, RP11-126O22.7, FOXD1, HOXB6, SIRT7, HS3ST3B1, CKAP4, FOXD4, DNAJC5, VASN, PNLIPRP3, GTF2F1, RP11-98J23.1, DBNL, AC005077.14, ZNF296, FTH1P2, SDF4, TRIM64, TATDN2P2, MGAT1, SAMD11, GANAB, HTRA1,
DENND10P1, ALYREF, CD276, GTF2IRD1P1, CTSZ, IL17C, TRIM51CP, GGH, LETM1, RP11-603J24.7, SERPINA2, CNPY3, AC073135.2, PIGUP1, TRIM49C, EIF1AXP1, HSD3B7, AC138645.2, PPP1R14BP3, PTMAP8, SLC52A2, PRDM8, MPP4, RCN1P1, SCAP,
SACK1G, NKX1-1, RP11-15J10.1, LDHAP4, RP11-561B11.2, FKBP10, P4HB, SLC38A12, MAN1B1, SMOX, AP5B1, ASB6, ADRA2A, DGKQ, PRR20A, PRR20B, PRR20D, PRR20E, SLC22A14, INF2, CPZ, NRROS, RASA3, RBMXP4, NRP1,
LIME1, SCRIB, BRF1, WASF1P1, LTB4R2, FAM90A25P, LMNA, LZTR1, RIPK1, EME2, PCSK9, KRT19P1, TRIM64EP, CTC-360J11.5, DCTN1, GCC1, NXF1, KCNK1, EFCAB8, PIGHP1, RTEL1, CEACAMP2, WDR46, MAN1A1, OMP,
RP11-252O18.3, MXD4, MANF, RER1, AC016831.6, NEUROG2, FOXR1, RP11-466G12.2, CD63, KRT8P33, TRIM51EP, PRAMEF13, NCLN, MPC1L, NT5C1B-RDH14, TRIM64FP, ALDH16A1, LDHAP7, CD300C, FAM90A27P, NAGLU, LRRC15, SURF4, LETM1P2, PRAMEF9,
P3H1, TPRX1, RP11-61F5.1, SSR1P2, RP11-366M4.8, NF2, RPS3, ZNF646, RP11-351I21.7, PRAMEF33, AC018755.16, KDM4A, OR10H4, HEXB, AC013470.6, SPHK2, ATP5MC1P4, PRKCSH, PLEKHM1, AC018442.1, CTD-2132H18.5, PRAMEF26, FMN2, INCENP, CDK4,
POC1A, RP11-230C9.1, APMAP, KHDC1L, IGLC5, PRAMEF25, FASN, PRAMEF36P, FAM90A10, RFPL1, MGRN1, CHPF2, SLC2A6, TRIM43CP, IGHVII-33-1, KRT18P63, RFPL2, POC1B-GALNT4, PNP, CALHM3, FURIN, SLC5A11, MFSD12, PSCA, RP11-257K9.8
